Structure: ut3 anterior
Species: Caenorhabditis elegans
Database: Alliance of Genome Resources curated wild-type expression
Description: ut3 of anterior gonad arm.
Identifier: WBbt:0008162
Parent terms: is a ut3

Genes expressed here (1):
- ina-1 (Integrin alpha ina-1): (L4.4 larva Ce, in situ reporter) PMID:32550338
